Organism: Xenopus tropicalis
Source: Gene Ontology annotations
Aspect: biological process
Evidence codes: IBA biological aspect of ancestor

Genes annotated directly: involved in, IBA (29):
- mmp13l (matrix metallopeptidase 13 (collagenase 3) like)
- mmp1 (matrix metallopeptidase 1)
- mmp14 (matrix metallopeptidase 14)
- LOC100491547 (matrix metalloproteinase-18)
- mmp21 (matrix metallopeptidase 21)
- mmp17 (matrix metallopeptidase 17)
- LOC100491214 (matrix metalloproteinase-18)
- mmp24 (matrix metallopeptidase 24)
- mmp7 (matrix metallopeptidase 7)
- mmp23b (matrix metallopeptidase 23B)
- LOC116408605 (interstitial collagenase-like)
- mmp21l (matrix metalloproteinase 21 like)
- mmp11 (matrix metallopeptidase 11)
- LOC100489842 (matrix metalloproteinase-23)
- mmp3 (matrix metallopeptidase 3)
- LOC100489735 (matrix metalloproteinase-18)
- LOC116408899 (collagenase 3-like)
- mmp16 (matrix metallopeptidase 16)
- LOC101731804 (collagenase 3-like)
- mmp20 (matrix metallopeptidase 20)
- mmp9 (matrix metallopeptidase 9 gene 1)
- mmp19l (matrix metallopeptidase 19 like)
- mmp19 (matrix metallopeptidase 19)
- mmp25 (matrix metallopeptidase 25)
- LOC100493912 (matrix metalloproteinase-21)
- mmp13 (matrix metallopeptidase 13)
- mmp15 (matrix metallopeptidase 15)
- mmp28 (matrix metallopeptidase 28)
- mmp2 (matrix metallopeptidase 2)

GO term: collagen catabolic process
The proteolytic chemical reactions and pathways resulting in the breakdown of collagen in the extracellular matrix, usually carried out by proteases secreted by nearby cells.
Identifier: GO:0030574
Synonyms: collagen breakdown; collagen catabolism; collagen degradation
Parent terms: is a catabolic process; is a collagen metabolic process
